# macrocephaly-autism syndrome

Organism: Rattus norvegicus
Source: Alliance of Genome Resources disease annotations
Evidence codes: IEA electronic annotation

A syndrome characterized by macrocephaly, facial phenotypes including square outline with frontal bossing, 'dished-out' midface, biparietal narrowing, and long philtrum, developmental delay and autism that has material basis in heterozygous mutation in the PTEN gene on chromosome 10q23.

Associated genes (1):
- Pten (phosphatase and tensin homolog): implicated via orthology, IEA based on PTEN (Hsa); IEA based on PTEN (Hsa), Pten (Mmu)

Identifier: DOID:0060867
Synonyms: autism spectrum disorder (ASD) with macrocephaly; autism spectrum disorder and macrocephaly; macrocephaly-intellectual disability-autism syndrome
Parent terms: is a autosomal dominant disease; is a autistic disorder; is a syndrome; is a Facies; is a Macrocephaly
